Organism: Rattus norvegicus
Source: Gene Ontology annotations
Aspect: biological process
Evidence codes: IBA biological aspect of ancestor; IEA electronic annotation; ISO sequence orthology

Genes annotated directly (2):
- Sephs1 (selenophosphate synthetase 1): involved in, IBA; ISO
- Sephs2 (selenophosphate synthetase 2): acts upstream of or within, ISO | involved in, IEA; ISO

Shown not to apply (1):
- Sephs1 : involved in, ISO

GO term: L-selenocysteine biosynthetic process
The chemical reactions and pathways resulting in the formation of L-selenocysteine, an essential component of glutathione peroxidase and some other proteins.
Identifier: GO:0016260
Synonyms: selenocysteine anabolism; selenocysteine biosynthesis; selenocysteine formation; selenocysteine synthesis
Parent terms: is a amino acid biosynthetic process; is a modified amino acid biosynthetic process; is a proteinogenic amino acid biosynthetic process
